Relations of Homo sapiens INO80B-WBP1 in curated interaction databases, through Pathway Commons

INO80B-WBP1 interacts with H4C1 (BioGRID) [PMID 30804502]; H4C11 (BioGRID) [PMID 30804502]; H4C12 (BioGRID) [PMID 30804502]; H4C13 (BioGRID) [PMID 30804502]; H4C14 (BioGRID) [PMID 30804502]; H4C15 (BioGRID) [PMID 30804502]; H4C16 (BioGRID) [PMID 30804502]; H4C2 (BioGRID) [PMID 30804502]; H4C3 (BioGRID) [PMID 30804502]; H4C4 (BioGRID) [PMID 30804502]; H4C5 (BioGRID) [PMID 30804502]; H4C6 (BioGRID) [PMID 30804502]; H4C8 (BioGRID) [PMID 30804502]; H4C9 (BioGRID) [PMID 30804502]; MDH2 (BioGRID) [PMID 36527092]; SNX27 (BioGRID) [PMID 34315543].